GO term: positive regulation of cap-independent translational initiation
Species: Rattus norvegicus
Database: Gene Ontology annotations
Description: Any process that activates or increases the frequency, rate or extent of cap-independent translational initiation.
Identifier: GO:1903679
Synonyms: up regulation of cap-independent translational initiation; up-regulation of cap-independent translational initiation; upregulation of cap-independent translational initiation
Parent terms: is a regulation of cap-independent translational initiation; is a positive regulation of cytoplasmic translational initiation
Regulates: positively regulates cap-independent translational initiation
Aspect: biological process
Evidence codes: IEA electronic annotation; ISO sequence orthology

Genes annotated directly (3):
- Mettl3 (methyltransferase 3, N6-adenosine-methyltransferase complex catalytic subunit): involved in, IEA; ISO
- Nck1 (NCK adaptor protein 1): involved in, IEA; ISO
- Ythdf2 (YTH N6-methyladenosine RNA binding protein F2): involved in, ISO
